Gene set: Liposarcoma, Dedifferentiated
Species: Homo sapiens
Database: Enrichr library DisGeNET
Set type: genes associated with a disease
Resource: https://www.disgenet.org

Genes (44):
- MDM2 (MDM2 proto-oncogene)
- HMGA2 (high mobility group AT-hook 2)
- PTEN (phosphatase and tensin homolog)
- HDAC1 (histone deacetylase 1)
- ATRX (ATRX chromatin remodeler)
- FRS2 (fibroblast growth factor receptor substrate 2)
- DAXX (death domain associated protein)
- CDK4 (cyclin dependent kinase 4)
- YEATS4 (YEATS domain containing 4)
- PLK1 (polo like kinase 1)
- TP53 (tumor protein p53)
- JUN (Jun proto-oncogene, AP-1 transcription factor subunit)
- CDKN2A (cyclin dependent kinase inhibitor 2A)
- CALR (calreticulin)
- CD36 (CD36 molecule (CD36 blood group))
- LGR5 (leucine rich repeat containing G protein-coupled receptor 5)
- EPAS1 (endothelial PAS domain protein 1)
- FOXP1 (forkhead box P1)
- FASN (fatty acid synthase)
- NUP107 (nucleoporin 107)
- CHEK2 (checkpoint kinase 2)
- BRAF (B-Raf proto-oncogene, serine/threonine kinase)
- SDC1 (syndecan 1)
- RB1 (RB transcriptional corepressor 1)
- CDKN2B (cyclin dependent kinase inhibitor 2B)
- IGF1R (insulin like growth factor 1 receptor)
- MET (MET proto-oncogene, receptor tyrosine kinase)
- STAT6 (signal transducer and activator of transcription 6)
- ENPP2 (ectonucleotide pyrophosphatase/phosphodiesterase 2)
- MIR1257 (microRNA 1257)
- CCND1 (cyclin D1)
- HOXA5 (homeobox A5)
- IRAIN (IGF1R antisense imprinted non-protein coding RNA)
- NF1 (neurofibromin 1)
- AFP (alpha fetoprotein)
- MIR155 (microRNA 155)
- CD34 (CD34 molecule)
- PSMD10 (proteasome 26S subunit, non-ATPase 10)
- HGF (hepatocyte growth factor)
- CEBPA (CCAAT enhancer binding protein alpha)
- MIR193B (microRNA 193b)
- MIR26A2 (microRNA 26a-2)
- POU2F2 (POU class 2 homeobox 2)
- MIR143 (microRNA 143)
